Organism: Mus musculus
Source: Mouse Genome Informatics, Mammalian Phenotype annotations of single-gene genotypes

Genes whose perturbation gives this phenotype (14):
- Snap25 (synaptosomal-associated protein 25): Snap25<tm1Mtaka>/Snap25<tm1Mtaka> PMID:21949876
- Comt (catechol-O-methyltransferase): Comt<tm1.1Tunb>/Comt<tm1.1Tunb> PMID:27388330
- Ptger1 (prostaglandin E receptor 1 (subtype EP1)): Ptger1<tm1Sna>/Ptger1<tm1Sna> PMID:16247016
- Shank3 (SH3 and multiple ankyrin repeat domains 3): Shank3<tm2.1Bux>/Shank3<tm2.1Bux> PMID:30302388
- Disc1 (disrupted in schizophrenia 1): Disc1<tm1Kozo>/Disc1<tm1Kozo> PMID:21903668
- Cacng8 (calcium channel, voltage-dependent, gamma subunit 8): Cacng8<tm1Ran>/Cacng8<tm1Ran> PMID:34099816; Cacng8<tm1Ran>/Cacng8<+> PMID:34099816
- Zfp521 (zinc finger protein 521): Zfp521<tm1Nohk>/Zfp521<tm1Nohk> PMID:24676388
- St3gal5 (ST3 beta-galactoside alpha-2,3-sialyltransferase 5): St3gal5<tm1Rlp>/St3gal5<tm1Rlp> PMID:21333627
- Prkcg (protein kinase C, gamma): Prkcg<tm1Stl>/Prkcg<tm1Stl> PMID:11606660
- Per1 (period circadian clock 1): Per1<tm1Drw>/Per1<tm1Drw> PMID:25673850
- Kdm5c (lysine demethylase 5C): Kdm5c<tm1.2Yshi>/Y PMID:26804915
- Jakmip1 (janus kinase and microtubule interacting protein 1): Jakmip1<tm1(KOMP)Vlcg>/Jakmip1<tm1(KOMP)Vlcg> PMID:26627310
- Atp1a2 (ATPase, Na+/K+ transporting, alpha 2 polypeptide): Atp1a2<tm1.1Tmklh>/Atp1a2<+> PMID:26911348
- Elfn1 (leucine rich repeat and fibronectin type III, extracellular 1): Elfn1<tm1.1Jaru>/Elfn1<tm1.1Jaru> PMID:25047565

Phenotype: abnormal impulsive behavior control
any anomaly in the ability of an individual to exert restraint over behavior
Identifier: MP:0010698
Synonyms: abnormal impulsive behaviour control; abnormal impulsivity; behavioral disinhibition; behavioural disinhibition
Parent terms: is a abnormal behavior
